Driver genes in PLMESO
Homo sapiens, IntOGen compendium of mutational cancer drivers

Parent terms: is a Cancer driver genes, all tumour types

Drivers (39):
- ARHGAP5 (Rho GTPase activating protein 5): loss of function, (2% of 98 samples, OTHER_WGS_PLMESO_MESOMICS_2016)
- LRP1B (LDL receptor related protein 1B): activating, (5% of 98 samples, OTHER_WGS_PLMESO_MESOMICS_2016)
- SMO (smoothened, frizzled class receptor): activating, (5% of 42 samples, HARTWIG_WGS_PLMESO_2023)
- NFKB2 (nuclear factor kappa B subunit 2): loss of function, (2% of 115 samples, OTHER_WGS_PLMESO_MESOMICS_2023)
- TBL1XR1 (TBL1X/Y related 1): activating, (2% of 98 samples, OTHER_WGS_PLMESO_MESOMICS_2016)
- PIK3CA (phosphatidylinositol-4,5-bisphosphate 3-kinase catalytic subunit alpha): loss of function, (2% of 82 samples, TCGA_WXS_PLMESO)
- PTPRB (protein tyrosine phosphatase receptor type B): loss of function, (2% of 115 samples, OTHER_WGS_PLMESO_MESOMICS_2023)
- TRAF7 (TNF receptor associated factor 7): activating, (5% of 42 samples, HARTWIG_WGS_PLMESO_2023); (3% of 98 samples, OTHER_WGS_PLMESO_MESOMICS_2016)
- NF1 (neurofibromin 1): loss of function, (2% of 115 samples, OTHER_WGS_PLMESO_MESOMICS_2023)
- SHTN1 (shootin 1): activating, (2% of 115 samples, OTHER_WGS_PLMESO_MESOMICS_2023)
- PDZD2 (PDZ domain containing 2): loss of function, (3% of 115 samples, OTHER_WGS_PLMESO_MESOMICS_2023)
- SETD2 (SET domain containing 2, histone lysine methyltransferase): loss of function, (3% of 115 samples, OTHER_WGS_PLMESO_MESOMICS_2023); (5% of 98 samples, OTHER_WGS_PLMESO_MESOMICS_2016); 1 more
- PI4KA (phosphatidylinositol 4-kinase alpha): activating, (3% of 115 samples, OTHER_WGS_PLMESO_MESOMICS_2023)
- SETDB1 (SET domain bifurcated histone lysine methyltransferase 1): loss of function, (2% of 82 samples, TCGA_WXS_PLMESO)
- CYP2C8 (cytochrome P450 family 2 subfamily C member 8): activating, (5% of 42 samples, HARTWIG_WGS_PLMESO_2023)
- NCOR2 (nuclear receptor corepressor 2): activating, (3% of 115 samples, OTHER_WGS_PLMESO_MESOMICS_2023)
- NIN (ninein): loss of function, (2% of 82 samples, TCGA_WXS_PLMESO)
- NF2 (NF2, moesin-ezrin-radixin like (MERLIN) tumor suppressor): loss of function, (21% of 42 samples, HARTWIG_WGS_PLMESO_2023); (2% of 115 samples, OTHER_WGS_PLMESO_MESOMICS_2023); 2 more
- WNK2 (WNK lysine deficient protein kinase 2): loss of function, (2% of 98 samples, OTHER_WGS_PLMESO_MESOMICS_2016)
- ATM (ATM serine/threonine kinase): activating, (5% of 42 samples, HARTWIG_WGS_PLMESO_2023)
- MGA (MAX dimerization protein MGA): loss of function, (3% of 98 samples, OTHER_WGS_PLMESO_MESOMICS_2016)
- SRGAP3 (SLIT-ROBO Rho GTPase activating protein 3): activating, (4% of 82 samples, TCGA_WXS_PLMESO)
- HLA-DQA1 (major histocompatibility complex, class II, DQ alpha 1): activating, (7% of 98 samples, OTHER_WGS_PLMESO_MESOMICS_2016)
- FLG (filaggrin): activating, (3% of 115 samples, OTHER_WGS_PLMESO_MESOMICS_2023)
- CSMD3 (CUB and Sushi multiple domains 3): activating, (3% of 98 samples, OTHER_WGS_PLMESO_MESOMICS_2016)
- LATS2 (large tumor suppressor kinase 2): loss of function, (2% of 115 samples, OTHER_WGS_PLMESO_MESOMICS_2023); (2% of 98 samples, OTHER_WGS_PLMESO_MESOMICS_2016); 1 more
- PBRM1 (polybromo 1): loss of function, (2% of 115 samples, OTHER_WGS_PLMESO_MESOMICS_2023); (2% of 82 samples, TCGA_WXS_PLMESO)
- RHOA (ras homolog family member A): activating, (2% of 98 samples, OTHER_WGS_PLMESO_MESOMICS_2016)
- TAF15 (TATA-box binding protein associated factor 15): loss of function, (3% of 98 samples, OTHER_WGS_PLMESO_MESOMICS_2016)
- TP53 (tumor protein p53): loss of function, (14% of 42 samples, HARTWIG_WGS_PLMESO_2023); (10% of 98 samples, OTHER_WGS_PLMESO_MESOMICS_2016); 1 more | activating, (3% of 115 samples, OTHER_WGS_PLMESO_MESOMICS_2023)
- DDX3X (DEAD-box helicase 3 X-linked): activating, (7% of 42 samples, HARTWIG_WGS_PLMESO_2023) | loss of function, (7% of 98 samples, OTHER_WGS_PLMESO_MESOMICS_2016)
- FGFR3 (fibroblast growth factor receptor 3): loss of function, (5% of 42 samples, HARTWIG_WGS_PLMESO_2023)
- DGCR8 (DGCR8 microprocessor complex subunit): activating, (3% of 115 samples, OTHER_WGS_PLMESO_MESOMICS_2023)
- NCOR1 (nuclear receptor corepressor 1): loss of function, (4% of 82 samples, TCGA_WXS_PLMESO)
- BCOR (BCL6 corepressor): loss of function, (2% of 82 samples, TCGA_WXS_PLMESO)
- FAT4 (FAT atypical cadherin 4): activating, (7% of 42 samples, HARTWIG_WGS_PLMESO_2023); (7% of 82 samples, TCGA_WXS_PLMESO)
- BAP1 (BRCA1 associated deubiquitinase 1): loss of function, (24% of 42 samples, HARTWIG_WGS_PLMESO_2023); (3% of 115 samples, OTHER_WGS_PLMESO_MESOMICS_2023); 2 more
- KMT2D (lysine methyltransferase 2D): activating, (3% of 115 samples, OTHER_WGS_PLMESO_MESOMICS_2023)
- PTCH1 (patched 1): loss of function, (2% of 82 samples, TCGA_WXS_PLMESO)
